# Lymphoma_Shin07_15genes

Organism: Homo sapiens
Source: GeneSigDB
Tissue: Lymphoma
Study organism: Human
Platform: affy_U133A
Source paper: PMID 17638852, Table71

Table 7 Genes up- and down-regulated in patients with poor response to treatment Shown are genes with fold change greater than or equal to 1.5  P value less than or equal to .05  and FDR less than or equal to 0.05

Genes (15):
- PTN (pleiotrophin)
- TRIB2 (tribbles pseudokinase 2)
- EHD1 (EH domain containing 1)
- GSTA3 (glutathione S-transferase alpha 3)
- ANP32E (acidic nuclear phosphoprotein 32 family member E)
- KRT15 (keratin 15)
- IL21R (interleukin 21 receptor)
- MYO7A (myosin VIIA)
- SLA (Src like adaptor)
- RGS16 (regulator of G protein signaling 16)
- PPP1R16B (protein phosphatase 1 regulatory subunit 16B)
- C1GALT1 (core 1 synthase, glycoprotein-N-acetylgalactosamine 3-beta-galactosyltransferase 1)
- IL10 (interleukin 10)
- MTHFD2 (methylenetetrahydrofolate dehydrogenase (NADP+ dependent) 2, methenyltetrahydrofolate cyclohydrolase)
- WIF1 (Wnt inhibitory factor 1)
